Organism: Macaca mulatta
Source: Gene Ontology annotations
Aspect: molecular function
Evidence codes: IBA biological aspect of ancestor; IEA electronic annotation; ISS sequence or structural similarity

Genes annotated directly (4):
- drb1: enables, ISS
- MAMU-DRA (major histocompatibility complex, class II, DR alpha): enables, IBA; IEA
- MAMU-E (major histocompatibility complex, class I, E): enables, IBA; IEA
- MAMU-F (major histocompatibility complex, class I, F): enables, IBA; IEA

Genes annotated directly: enables, IBA (30):
- A0A1D5QB54
- A0A1D5QF15
- A0A1D5R693
- A0A5F7Z9P5
- A0A5F7ZEY2
- A0A5F7ZF89
- A0A5F7ZZF4
- A0A5F8A6E2
- A0A5F8AGU7
- A0A5F8AH81
- A0A5F8AMA2
- A0A5F8AQA0
- A0A5F8ASX1
- B2M (beta-2-microglobulin)
- F7DKI0
- F7GW77
- H9H2Y6
- LOC100426197
- LOC106995452
- LOC114670534 (immunoglobulin lambda-like polypeptide 1)
- LOC694372
- LOC719702
- LOC720132
- MAMU-A3 (major histocompatibility complex, class I, A)
- MAMU-DMA (major histocompatibility complex, class II, DM alpha)
- MAMU-DOA (major histocompatibility complex, class II, DO alpha)
- MAMU-DPA (major histocompatibility complex, class II, DP alpha)
- Mamu-DPA1
- MAMU-DRB1
- TRAV12-2

Genes annotated directly: enables, IEA (6):
PSMB8, MAMU-DOB, DHCR24, A0A5F8AMV5, MAML1, TAPBP

GO term: peptide antigen binding
Binding to an antigen peptide.
Identifier: GO:0042605
Parent terms: is a antigen binding; is a peptide binding
